Transcription factor: ZNF541 (zinc finger protein 541)
Species: Homo sapiens
Database: ChEA3 tissue library, retina
Content: genes co-expressed with the factor in samples of this tissue

Co-expressed genes (300):
LAMP5, PKP1, SYNGR1, TCEAL2, BEX5, ZSCAN18, NGB, SNAP25, SCAMP5, CIRBP, MXRA7, GABARAPL1, NRXN2, GPR137B, MAPK4, SNX10, MOAP1, DHPS, GPRASP1, ROM1, TJP2, SLC22A17, MTUS1, GRIK1, NRL,
RASGRP1, GOLGA1, BICDL1, GABRG3, SYP, NXPH3, NGRN, GTPBP1, HPCAL4, GLB1L2, SLC9A6, QDPR, RGS9BP, CNKSR2, PPP3CC, SYNPR, PDE6B, GRIA3, PCP2, TSPAN3, VASH1, ALDOC, RP5-1187M17.10, RASSF2, SYT14P1,
CALB2, FAAH2, TUB, RD3L, TMEM59L, GUCY2D, CLCN4, FRMPD2, PRR35, GNAZ, KRT222, AKAP8L, REEP2, SLC12A5, SHROOM2, CACNA1F, PRCD, KCND3, GPR162, RRH, NEURL1, LRIT1, MINAR1, ZPBP, KLHL8,
PEA15, CPLX3, PTPRN2, SPOCK3, OXR1, ATP1A3, BCL2L13, DRD1, VOPP1, ROGDI, HS6ST1, GUCA1C, DUSP26, PPP1R3F, LHFPL3, GAD1, CDC42EP4, PDXP, GET1, CTD-2026G22.1, CYTH1, SPEF1, HLF, ARL3, DOC2B,
DDC, RAB18, TMEM215, RTN4RL1, PLA2G4C, AIPL1, PPFIA3, PDZD4, OSBP2, FSCN2, HK1, CHD5, CAMK2B, MAP1LC3A, NXNL1, UBE2QL1, VPS37A, GDF10, CRY2, GRK1, SLC8A3, DNAJC6, PNMA8B, ELMOD1, LRIT2,
GPM6B, MRFAP1L1, EZH1, CDS1, DLG4, THSD1, LIN7B, MGARP, GBA2, LNP1, AP3M2, DNER, NSF, AMPH, ATP6V1B2, SELENOK, ANO2, SERPINI1, PTPRT, PLEKHB1, PCBP3, CBX7, OR3A1, PACSIN1, SCG2,
GUCA1A, KLHL34, FMN1, ATP8A2, NRTN, SUSD4, WIF1, PCSK2, GNB5, OPN1SW, POU6F1, KCNIP2, DOK6, TSPAN7, NKAPL, RAX2, DSCAML1, DNAJB2, APBB1, CLUL1, HTRA1, PRSS35, RIMS4, BBS12, GNAT1,
JAKMIP1, CA2, ENO2, LRTM1, AFF2, COX7A1, ST3GAL5, ARR3, COPS8, AMIGO1, NAPB, NECAP1, GABRG2, GAS7, SNRPN, PPP2R5B, CHGB, SLC32A1, LMTK2, DNAJA4, KCNK9, PPM1H, TCEAL6, IMPG1, PEBP1,
KAT5, YPEL2, BSPRY, PANK4, EGF, ATXN1, CNGA1, AGPAT3, BCL2L2, RP11-96L14.7, PDE6G, DNAH17, RAP1GAP, CFAP47, CDIP1, TOM1L2, FBXW4, SLC25A4, ADD1, PRPH2, NAP1L2, KCNA5, NAPSB, PPP1R16B, TAFA3,
SLC24A3, CAMK1D, AC004076.9, FABP12, ABHD10, HDC, OR3A2, SLC34A1, WDR20, GSKIP, ARSG, CCDC177, SMIM10L2A, ZNF432, GRK7, SERF1B, ENDOV, TNPO2, ELOVL4, RHPN2, SIPA1L2, PRDX2, YPEL3, ADGRL1, KIAA0513,
CLCNKA, USH2A, KCTD2, SYNDIG1L, REEP6, CRYM, RUNDC3A, MGAT3, TMCC2, PCDH15, TRPV1, GUCA1B, TRAJ46, MPO, CAMTA1, KIFAP3, AGT, PAIP2B, GUCY1B1, JPH3, LRRC23, NAPA, RP11-554D14.2, SMIM45, RETREG3,
DNAJC5, NDRG4, EPHB6, RABGEF1, DTNBP1, NDNF, CABP4, CARTPT, KLC4, MARCHF9, LGALSL, SERINC4, MEF2C, LHFPL4, TMCC1, PTPRN, ABCD2, CDS2, RP1L1, SPTBN5, UNC13C, DKK3, ASPHD2, CTNNA2, FAM222A
